# PMC2649808__F5

Organism: Homo sapiens
Source: Harmonizome dataset PFOCR Pathway Figure Associations 2024
Set type: pathway
Association: protein-pathway associations extracted from figures in published literature
Measurement: association by literature curation

Comparative Proteomic Phenotyping of Cell Lines and Primary Cells to Assess Preservation of Cell Type-specific Functions (Pathway Figure Optical Character Recognition, )

Genes (7):
ACY1, CBL, CRK, FAS, GOPC, GRB2, MTOR

Study: PMC2649808
Link: https://pfocr.wikipathways.org/figures/PMC2649808__F5.html
